Organism: Drosophila melanogaster
Source: Gene Ontology annotations
Aspect: molecular function
Further genes annotated only to more specific terms: 821
Evidence codes: IEA electronic annotation

Genes annotated directly (2):
- CG8500 (uncharacterized protein): enables, IEA
- Snrk (SNF related kinase): enables, IEA

GO term: purine ribonucleoside triphosphate binding
Binding to a purine ribonucleoside triphosphate, a compound consisting of a purine base linked to a ribose sugar esterified with triphosphate on the sugar.
Identifier: GO:0035639
Parent terms: is a nucleoside phosphate binding
Child terms with annotated genes: ATP binding (667); GTP binding (161)
